Organism: Macaca mulatta
Source: Gene Ontology annotations
Aspect: biological process
Evidence codes: IEA electronic annotation

Genes annotated directly: involved in, IEA (4):
PLCB1, AGR2, LEP, INSR

Further genes annotated to more specific terms (68):
ACACB, ACTN3, BDNF, BMP10, BMPR1A, BMPR2, CAPN3, CD36, CDH2, CPNE5, CPNE6, CPNE9, DLL1, DSCAM, EDN1, ERBB4, GHR, GHRHR, GHSR, GLI1, GOLGA4, IGF1, IGF2, ISLR, ISLR2,
ITSN2, JUP, MAP3K13, MAPK1, MEGF8, MUL1, NEDD4L, NOTCH1, PLAA, PLS1, POU4F2, PPARD, PPIB, PRKN, PROX1, RASAL1, RBPJ, RIMS1, RIMS2, SEMA4D, SEMA7A, SH3PXD2B, SMAD7, SMO, SMURF1,
SOX15, SYT1, SYT17, SYT2, SYT3, SYT4, TBX2, TBX20, TLR9, TRPV2, UNC13A, VEGFA, VIL1, VIM, YAP1, ZFPM2, ZFYVE27, ZP3

GO term: positive regulation of developmental growth
Any process that activates, maintains or increases the rate of developmental growth.
Identifier: GO:0048639
Synonyms: up regulation of developmental growth; up-regulation of developmental growth; upregulation of developmental growth
Parent terms: is a positive regulation of growth; is a regulation of developmental growth; is a positive regulation of developmental process
Regulates: positively regulates developmental growth
Child terms with annotated genes: positive regulation of multicellular organism growth (8); positive regulation of skeletal muscle tissue regeneration (6); positive regulation of axon extension (16); positive regulation of organ growth (16); positive regulation of skeletal muscle tissue growth (3); positive regulation of collateral sprouting (2); positive regulation of chondrocyte hypertrophy (1); positive regulation of dendrite extension (18); positive regulation of antral ovarian follicle growth (1)
